# Ataxia

Organism: Homo sapiens
Source: Comparative Toxicogenomics Database

Marker or mechanism genes (18):
- ABCB7 (ATP binding cassette subfamily B member 7): PMID 16892088
- ARCN1 (archain 1 coat protein complex I subunit delta): PMID 20502676
- ATP7A (ATPase copper transporting alpha): PMID 22815746
- CACNA1A (calcium voltage-gated channel subunit alpha1 A): PMID 17376154
- CACNA2D2 (calcium voltage-gated channel auxiliary subunit alpha2delta 2): PMID 14660671
- CACNB4 (calcium voltage-gated channel auxiliary subunit beta 4): PMID 10762541
- CP (ceruloplasmin): PMID 12572680
- DMD (dystrophin): PMID 30074247
- EGR3 (early growth response 3): PMID 16091474
- GABRA1 (gamma-aminobutyric acid type A receptor subunit alpha1): PMID 12404077
- GABRA4 (gamma-aminobutyric acid type A receptor subunit alpha4): PMID 16091474
- HCN1 (hyperpolarization activated cyclic nucleotide gated potassium channel 1): PMID 19747469
- NLRP3 (NLR family pyrin domain containing 3): PMID 32014472
- NPC1 (NPC intracellular cholesterol transporter 1): PMID 21273508
- SCN8A (sodium voltage-gated channel alpha subunit 8): PMID 19261867
- SLC2A1 (solute carrier family 2 member 1): PMID 11603379
- SOX2 (SRY-box transcription factor 2): PMID 29732603
- UROC1 (urocanate hydratase 1): PMID 19304569

Therapeutic target genes (3):
- MAPT (microtubule associated protein tau): PMID 31783120
- DDO (D-aspartate oxidase): PMID 25979765
- SNCA (synuclein alpha): PMID 31783120

Identifier: MESH:D001259
